Organism: Arabidopsis thaliana
Source: Gene Ontology annotations
Aspect: molecular function
Evidence codes: IBA biological aspect of ancestor; IEA electronic annotation; ISS sequence or structural similarity

Genes annotated directly (3):
- AT1G74350 (Intron maturase, type II family protein): enables, IBA
- AT5G04050: enables, IBA
- matK (maturase K): enables, ISS PMID:12527773

Genes annotated directly: enables, IEA (5):
- AT1G58889 (pseudo)
- AT1G59265 (pseudo)
- MATR
- RE2 (pseudo)
- TERT (telomerase reverse transcriptase)

GO term: RNA-directed DNA polymerase activity
Catalysis of the reaction: a 2'-deoxyribonucleoside 5'-triphosphate + DNA(n) = diphosphate + DNA(n+1); RNA-template-directed extension of the 3'-end of a DNA strand by one deoxynucleotide at a time.
Identifier: GO:0003964
Parent terms: is a DNA polymerase activity
Child terms with annotated genes: telomerase activity (1)
